Organism: Caenorhabditis elegans
Source: Gene Ontology annotations
Aspect: biological process
Evidence codes: IBA biological aspect of ancestor; IEA electronic annotation

Genes annotated directly (3):
- ntl-2.1 (NOT2/NOT3/NOT5 C-terminal domain-containing protein): involved in, IEA
- ntl-2.2 (NOT2/NOT3/NOT5 C-terminal domain-containing protein): involved in, IBA; IEA
- ntl-3 (NOT2/NOT3/NOT5 C-terminal domain-containing protein;Not3 domain-containing protein): involved in, IEA

GO term: regulation of stem cell population maintenance
Any process that modulates the frequency, rate or extent of stem cell population maintenance.
Identifier: GO:2000036
Parent terms: is a regulation of developmental process; is a regulation of multicellular organismal process
Regulates: regulates stem cell population maintenance
